Organism: Homo sapiens
Source: DisGeNET, all sources
Class: Disease or Syndrome

Score 0.3 or more (1):
- IRF6 (interferon regulatory factor 6)

Score below 0.1, mostly text-mined (15):
FBXO7, AVP, B3GLCT, FAS, AQP2, AVPR2, IFNG, CXCL8, IL10, MEFV, KITLG, PRKN, POFUT2, MUL1, CBLL2

Disease: Polio and Post-Polio Syndrome
UMLS: C1456687
